# postsynaptic neurotransmitter receptor cycle

Organism: Gallus gallus
Source: Gene Ontology annotations
Aspect: biological process
Evidence codes: IBA biological aspect of ancestor

The process during which neurotransmitter receptors in the postsynaptic specialization membrane are recycled via the endosome. This cycle includes release from anchoring (trapping), diffusion in the synaptic membrane to the postsynaptic endocytic region, endocytosis, transport to the endosome, recycling in the endosome, transport back the synaptic membrane and subsequent trapping in the postsynaptic specialization membrane.

Genes annotated directly (2):
- HMP19 (HMP19 protein): involved in, IBA
- NSG1 (neuronal vesicle trafficking associated 1): involved in, IBA

Identifier: GO:0099630
Parent terms: is a establishment of localization in cell; is a neurotransmitter receptor cycle
